retina
Homo sapiens, Harmonizome dataset TISSUES Experimental Tissue Protein Expression Evidence Scores

The sensory membrane that lines the eye, is composed of several layers including one containing the rods and cones, and functions as the immediate instrument of vision by receiving the image formed by the lens and converting it into chemical and nervous signals which reach the brain by way of the optic nerve. (BRENDA Tissue and Enzyme Source Ontology, BTO_0001175)

Set type: tissue
Association: protein-tissue associations by integrating evidence from experimental studies
Measurement: association by data aggregation

Genes (271):
RILPL1, SPTBN4, MACF1, C6orf136, DPEP1, NOSTRIN, DST, PSMA8, NRIP1, NCF1, SUPT6H, NHERF4, GPI, USF2, CROCC, AHNAK, LAMB1, SYNE2, EXOC5, USH1C, ANK2, MYH9, PRPF8, CLTCL1, AFG3L2,
SNRNP200, AHNAK2, AGL, FLNA, TPR, MYH14, HSPG2, CLTC, EEA1, MYO6, MYOG, HUWE1, UBR4, AKAP12, ARHGEF12, SLC20A1, MYOD1, MYF5, LRPPRC, RAPGEF6, IFNB1, VCL, MYF6, ABCA4, PARP1,
CRYAB, RETSAT, RPL41, CLU, ALB, PDE6A, ATP6V1A, YARS1, PLXNB2, RPS15A, DDB1, JUND, GCDH, GFAP, RTN4, EML6, PGAM1, RPL27A, CCT5, CCT2, PLEKHB1, CSE1L, POSTN, IARS1, TYRP1,
LARS1, PGAM4, PDIA2, PDIA4, C4A, NUP210L, SRP14, LAMC1, PZP, NME8, HADHA, RPLP1, TSC22D1, GJA1, MYO5B, IARS2, TTR, DSTN, LAMA5, RPS27A, GPM6B, CST3, KIFAP3, CNTN1, SMC3,
COX8A, COPA, ITPR1, USP48, RPS6, USP7, SND1, GPX3, TPT1, ACTA2, CNP, UFL1, DUSP1, SF3B1, TPP2, RPL27, RPL28, RPS9, ITPR2, AP3B2, IRF7, SLC25A12, EIF4A2, RPS18, RPS15,
RPS16, RPS11, RPS8, RPS13, SYNJ2, SYNJ1, EEF2, NUCLEOLIN, VIM, SMARCA5, AP3B1, CP, C3, GSN, GABARAPL2, SPARCL1, A2M, SLC9A2, RANBP6, SMCHD1, SLF2, TMSB4XP8, CUL3, SF3B3, H3-5,
ITM2B, ACO1, ACO2, RPL9, RPL8, OAZ1, GAR1, HKDC1, HNRNPM, MBP, PFKL, COX6A1, TMSB4X, EPRS1, NOP53, AP2A1, IGFBP7, PSAP, B2M, DHX9, SYNM, CTNNA2, PSMD1, S100A10, FTH1,
RACK1, LAPTM4A, PCP4, RPS29, RPS28, RPS23, HSPD1, STIP1, HSPA4L, DCC, TUBA1A, KLHL17, BEX3, XRCC6, XRCC5, MGP, LAMB2, MAP1A, RPL17P9, UBA1, GLUL, RPS25, RPS24, SOD1, UPF1,
AP2B1, RPL37A, RSF1, AARS1, HK3, HK2, GOLGB1, MXRA7, TF, CALM2, RPL30, VCP, DPYSL2, MYLK, SPTB, MYL9, MYL6, RNF31, RAD50, P4HB, UGGT1, NDUFB4, RPL37, RNASE1, HSP90B1,
RHO, RPL32, RPL34, RPL39, VARS1, RAB23, SERPINF1, CD63, PLP1, EFTUD2, KIF23, RPS3A, TCFL5, EIF1, RBFOX2, SUGP2, RBP3, TIMP3, SKP1, USO1, CANX, AGRN, TMSB10, PRPF6, ACLY,
HDLBP, ALDH1L1, LMNB1, LMNB2, APOD, IPO5, UBB, SPARC, NPEPPS, FLNC, FLNB, VPS35, GCN1, PYGB, ANXA6, CHCHD2P9, TOMM7, TKT, CD81, UBC, ATP5F1A
